# GOBP_VESICLE_MEDIATED_TRANSPORT_BETWEEN_ENDOSOMAL_COMPARTMENTS

Organism: Mus musculus
Source: MSigDB 2026.2.Mm, GO biological process

vesicle-mediated transport between endosomal compartments

Members (45):
Snf8, Kif16b, Mapk1, Dnajc13, Wdr81, Hook3, Ezr, Dennd10, Ankrd27, Nf2, Wdr91, Fhip1b, Snx3, Snx16, Dmxl1, Dmxl2, Lmtk2, Rab5a, Ighm, Flna, Snx12, Rdx, Sh3glb1, Map2k2, Stx8,
Vps11, Hook1, Pik3c3, Hook2, Msn, Ptpn23, Rilp, Mtmr2, Pik3r4, Src, Becn1, Rab7, Aktip, Chmp3, Atg14, Mapk3, Rab21, Dab2, Emp2, Map2k1

Exact source: GO:0098927
